Organism: Rattus norvegicus
Source: Gene Ontology annotations
Aspect: biological process
Evidence codes: ISO sequence orthology

Genes annotated directly (1):
- Ada (adenosine deaminase): acts upstream of or within, ISO

GO term: negative regulation of penile erection
Any process that stops, prevents, or reduces the rate, frequency or extent of penile erection. Penile erection is the hardening, enlarging and rising of the penis which often occurs in the sexually aroused male and enables sexual intercourse. Achieved by increased inflow of blood into the vessels of erectile tissue, and decreased outflow.
Identifier: GO:0060407
Parent terms: is a negative regulation of multicellular organismal process; is a regulation of penile erection; is a negative regulation of reproductive process
Regulates: negatively regulates penile erection
